# abnormal outer ear morphology

Organism: Mus musculus
Source: Mouse Genome Informatics, Mammalian Phenotype annotations of single-gene genotypes

any structural anomaly of any components of the auricles or external acoustic meatus

Genes whose perturbation gives this phenotype (32):
- Pgap1 (post-GPI attachment to proteins 1): Pgap1<oto>/Pgap1<oto> PMID:10529425
- Pstpip2 (proline-serine-threonine phosphatase-interacting protein 2): Pstpip2<cmo>/Pstpip2<cmo> PMID:16122996
- Abca12 (ATP-binding cassette, sub-family A member 12): Abca12<em1(IMPC)J>/Abca12<em1(IMPC)J>
- Egfr (epidermal growth factor receptor): Egfr<tm1Rdk>/Egfr<tm1Rdk> PMID:7630400
- Hoxa1 (homeobox A1): Hoxa1<tm1Mrc>/Hoxa1<tm1Mrc> PMID:1346922
- Fgfr1 (fibroblast growth factor receptor 1): Fgfr1<Hspy>/Fgfr1<+> PMID:15630379; Fgfr1<Hspy>/Fgfr1<+> PMID:21479780; Fgfr1<Eask>/Fgfr1<+>
- Col4a2 (collagen, type IV, alpha 2): Col4a2<em1(IMPC)Wtsi>/Col4a2<em1(IMPC)Wtsi>
- Lrp6 (low density lipoprotein receptor-related protein 6): Lrp6<Cd>/Lrp6<Cd>
- Pax8 (paired box 8): Pax8<tm1Pgr>/Pax8<tm1Pgr> PMID:14981357
- Ednra (endothelin receptor type A): Ednra<tm1Ywa>/Ednra<tm1Ywa> PMID:9449664
- Eif3c (eukaryotic translation initiation factor 3, subunit C): Eif3c<Xs>/Eif3c<+>
- H13 (histocompatibility 13): H13<tm1b(KOMP)Wtsi>/H13<tm1b(KOMP)Wtsi>
- Bmp5 (bone morphogenetic protein 5): Bmp5<se>/Bmp5<se>; Bmp5<se-4J>/Bmp5<se-4J>
- Jak1 (Janus kinase 1): Jak1<M1Mhda>/Jak1<M1Mhda> PMID:22527485; Jak1<M1Mhda>/Jak1<+> PMID:23791841
- Cdo1 (cysteine dioxygenase 1, cytosolic): Cdo1<tm1.1Mhst>/Cdo1<tm1.1Mhst> PMID:21693692
- Tbx1 (T-box 1): Tbx1<tm1Bld>/Tbx1<tm1Bld> PMID:12913075; Tbx1<tm1Bld>/Tbx1<tm1Bld> PMID:19247433; Tbx1<m1Jlk>/Tbx1<m1Jlk> PMID:19247433; 1 more
- Ddr1 (discoidin domain receptor family, member 1): Ddr1<tm1Wfv>/Ddr1<tm1Wfv> PMID:11283268
- Arb2a (ARB2 cotranscriptional regulator A): Arb2a<Tg(Tyr)TpNpin>/Arb2a<Tg(Tyr)TpNpin> PMID:29311329
- Psph (phosphoserine phosphatase): Psph<tm1a(EUCOMM)Hmgu>/Psph<tm1a(EUCOMM)Hmgu>
- Prkra (protein kinase, interferon inducible double stranded RNA dependent activator): Prkra<tm1Gcs>/Prkra<tm1Gcs> PMID:16571658
- Gnas (GNAS complex locus): Gnas<tm1Lsw>/Gnas<+> PMID:9671744
- Dlx5 (distal-less homeobox 5): Dlx5<tm1Jlr>/Dlx5<tm1Jlr> PMID:10433912
- Sptbn1 (spectrin beta, non-erythrocytic 1): Sptbn1<tm1Mish>/Sptbn1<+> PMID:20739274
- Chd7 (chromodomain helicase DNA binding protein 7): Chd7<Whi>/Chd7<+> PMID:16207732
- malf: malf/malf
- Vps25 (vacuolar protein sorting 25): Vps25<m1Lis>/Vps25<m1Lis> PMID:25373905
- Pbx1 (pre B cell leukemia homeobox 1): Pbx1<tm1Mlc>/Pbx1<tm1Mlc> PMID:11566859
- Edaradd (EDAR associated via death domain): Edaradd<cr>/Edaradd<cr> PMID:24539712
- Tcof1 (treacle ribosome biogenesis factor 1): Tcof1<tm1Mjd>/Tcof1<+> PMID:10888597
- crf3: crf3/crf3 PMID:12955145
- Kif1b (kinesin family member 1B): Kif1b<tm1b(KOMP)Wtsi>/Kif1b<tm1b(KOMP)Wtsi>
- Hoxa2 (homeobox A2): Hoxa2<tm1Grid>/Hoxa2<tm1Grid> PMID:7903600; Hoxa2<tm1(tetO)Mllo>/Hoxa2<tm1Grid> PMID:11578867

Further genes annotated to more specific terms (118):
4930453N24Rik, Acd, Ache, anem, Ap3b1, b2b2153.2Clo, b2b2153Clo, b2b2696.2Clo, b2b2738Clo, b2b2815Clo, b2b2966Clo, Bcl2, Bloc1s3, Cal7, Cbl, Cdh23, Chrd, chtl, Chuk, Cisd2, Col1a1, Crkl, Ctsl, dj, Dscam,
Ece1, Edil3, Edn1, Eh, Enpp1, Eya1, Fbxo11, Fgf10, Flg, Foxh1, Foxi3, Foxp2, Foxp3, Frem2, Gas1, gdn, Gena100, Gli3, Gna11, Gnaq, Gsc, Gsdma3, Gt(ROSA)26Sor, Hc, Hfm,
Hic1, Hmga2, Hmx1, Hoxa5, Hps1, Hps4, Hps5, Hps6, Htt, Idua, Irf6, Isl1, Kat6b, Kit, Kitl, Kmt2a, Kras, Krt10, Krt2, Lama5, Lamc2, Lmna, Lrba, Lyst, Mc1r,
Mitf, Mmp14, Morc2a, Mp, Msx2, Mut607, Mut640, Myo5a, Ncoa3, Ndst1, Nf1, Oca2, oda, Pax6, Pedc, Plau, ples, Polh, Prrx1, Ptcra, Rgsc1854, Rgsc252, Rpl27a, Rps19, Rps20,
sbse, Sfn, skc15, Slc24a5, Tbx15, Tcf15, Tfap2a, tmgc27, Tshz1, Twist2, Twsg1, Tyr, Tyrp1, Ufde, uwl, Vng, Wnt5a, Zic3

Identifier: MP:0002177
Synonyms: abnormal pinna morphology
Parent terms: is a abnormal craniofacial morphology; is a abnormal head morphology; is a abnormal ear morphology
Child terms with annotated genes: big ears (5); small ears (30); thick ears (4); scaly ears (2); abnormal ear shape (10); abnormal ear position (42); delayed ear emergence (3); abnormal ear lobe morphology (1); absent outer ear (10); abnormal external auditory canal morphology (18); abnormal outer ear development (1); floppy ears (1); hairy ears (1); abnormal outer ear helix morphology (1); abnormal outer ear cartilage morphology (6); abnormal outer ear skin morphology (39)
